Organism: Xenopus tropicalis
Source: Gene Ontology annotations
Aspect: molecular function
Evidence codes: IBA biological aspect of ancestor; IEA electronic annotation

Genes annotated directly (2):
- arg2: enables, IEA; IBA
- arg1: enables, IEA; IBA

GO term: arginase activity
Catalysis of the reaction: L-arginine + H2O = L-ornithine + urea.
Identifier: GO:0004053
Parent terms: is a hydrolase activity, acting on carbon-nitrogen (but not peptide) bonds, in linear amidines
